Organism: Danio rerio
Source: ZFIN single-gene phenotypes, by affected structure or process (part 15 of 15)
Aspect: zebrafish anatomy
Further genes annotated only to more specific terms: 4075

Genes whose perturbation gives this phenotype, continued:
- cdh1 (cadherin 1, type 1, E-cadherin (epithelial)): (lethal (sensu genetics)) cdh1<dtv43/dtv43> ZDB-PUB-060503-2; (anterior-posterior axis decreased length) cdh1<rk3/rk3> ZDB-PUB-050523-7; (lethal (sensu genetics)) cdh1<ts18/ts18> ZDB-PUB-060503-2; 5 more
- iqce (IQ motif containing E): (curved ventral) AB + MO1-iqce ZDB-PUB-190925-14
- stk36: (wholly dorsalized) TU + MO1-stk36 + MO4-tp53 ZDB-PUB-101222-4
- rps14: (decreased size) rps14<zf3737/+> ZDB-PUB-210826-4; (decreased amount) rps14<zf626/zf626> (AB) ZDB-PUB-160525-11; (increased amount) rps14<zf626/zf626> (AB) ZDB-PUB-160525-11; 5 more
- fstl1a: (curved) WT + MO3-fstl1a ZDB-PUB-241208-18; (dorsal/ventral pattern formation disrupted) WT + CRISPR1-fstl1a ZDB-PUB-241208-18; (dorsal/ventral pattern formation disrupted) WT + MO3-fstl1a ZDB-PUB-241208-18; 3 more
- fad: (lethal (sensu genetics)) fad<tp94c/tp94c> ZDB-PUB-060503-2; (viability) fad<tk224/tk224> ZDB-PUB-970210-16; (lethal (sensu genetics)) fad<tm63c/tm63c> ZDB-PUB-060503-2; 6 more
- ogt.2: (decreased size) WT + MO1-ogt.2 ZDB-PUB-090424-24; (decreased length) WT + MO1-ogt.2 ZDB-PUB-090424-24
- mirlet7d-2: (increased amount) AB + MO1-mirlet7d-2 ZDB-PUB-160519-34
- bbs1: (anterior-posterior axis decreased length) WT + MO1-bbs1 ZDB-PUB-131205-1; (increased amount) TU + MO1-bbs1 ZDB-PUB-160505-4; (decreased amount) TU + MO1-bbs1 ZDB-PUB-160505-4; 8 more
- alms1: (decreased amount) TU + MO1-alms1 ZDB-PUB-160505-4; (increased weight) alms1<umd2/umd2> ZDB-PUB-190621-9; (insulin increased amount) alms1<umd2/umd2> ZDB-PUB-190621-9; 1 more
- unm_b1166: (decreased length) unm_b1166<b1166/b1166> (AB) ZDB-PUB-070625-12
- foxi1: (lacks parts or has fewer parts of type hyosymplectic cartilage) foxi1<m809/m809> ZDB-PUB-990416-2; (decreased amount) TU + MO2-foxi1 ZDB-PUB-140722-10; (lacks parts or has fewer parts of type otic vesicle) foxi1<em1/em1> ZDB-PUB-030606-1; 3 more
- ift140: (anterior region decreased size) WT + MO1-ift140 ZDB-PUB-170721-10; (decreased length) WT + MO1-ift140 ZDB-PUB-170721-10
- prss59.1: (deformed) prss59.1<szu3/szu3> ZDB-PUB-240129-8; (deformed) prss59.1<szu3/+> ZDB-PUB-240129-8
- bch: (viability) bch<ti282b/ti282b> ZDB-PUB-970210-16; (movement behavioral quality) bch<ti282b/ti282b> ZDB-PUB-970210-16; (shape) bch<ti282b/ti282b> ZDB-PUB-970210-16; 3 more
- pch: (lethal (sensu genetics)) pch<ts292e/ts292e> ZDB-PUB-060503-2; (viability) pch<ts292e/ts292e> ZDB-PUB-970210-32
- rfx4 (regulatory factor X, 4): (decreased life span) rfx4<uw8013/uw8013> ZDB-PUB-171216-6; (dead) rfx4<uw8013/uw8013> ZDB-PUB-171216-6
- pacs2: (semi-lethal (sensu genetics)) WT + MO1-pacs2 ZDB-PUB-080422-5; (decreased length) WT + MO1-pacs2 ZDB-PUB-080422-5
- ift52: (curved ventral) ift52<ii003/ii003> ZDB-PUB-190507-5
- knu: (shape) knu<cm18> ZDB-PUB-060503-2
- nf1a: (viability) nf1a<zf3453a/zf3453a>; zf3453Tg (AB) ZDB-PUB-201208-50; (sinuous) nf1a<zf3453a/zf3453a>; zf3453Tg (AB) ZDB-PUB-201208-50
- churc1: (anterior-posterior axis decreased length) WT + MO2-churc1 ZDB-PUB-100105-17; (anterior-posterior axis decreased length) WT + MO1-churc1 ZDB-PUB-100105-17; (medial-lateral axis increased width) WT + MO2-churc1 ZDB-PUB-100105-17; 2 more
- cdkl5: (increased amount) cdkl5<sa21938/sa21938> (AB) ZDB-PUB-220607-24; (swimming behavior decreased process quality) cdkl5<sa21938/sa21938> (AB) ZDB-PUB-220607-24; (motor behavior decreased process quality) cdkl5<sa21938/sa21938> (AB) ZDB-PUB-220607-24; 10 more
- depdc5: (decreased amount) depdc5<udm102/+> (TL) ZDB-PUB-180605-2; (decreased length) depdc5<udm102/udm102> (TL) ZDB-PUB-180605-2; (decreased life span) depdc5<udm102/udm102> (TL) ZDB-PUB-180605-2; 6 more
- pomt2: (semi-viable) pomt2<zf3886/zf3886> (AB/TU) ZDB-PUB-221212-6
- psm9: (lethal (sensu genetics)) psm9<zf125/zf125> (AB) ZDB-PUB-080826-21
- noc3l: (immobile) noc3l<hi1019Tg/hi1019Tg> ZDB-PUB-090106-2; (decreased size) noc3l<hi1019Tg/hi1019Tg> ZDB-PUB-090106-2; (mobility) noc3l<hi1019Tg/hi1019Tg> ZDB-PUB-090106-2
- fn1a: (viability) fn1a<ta219/ta219> ZDB-PUB-970210-17; (viability) fn1a<tl43c/tl43c> ZDB-PUB-970210-17; (lethal (sensu genetics)) fn1a<tl43c/tl43c> ZDB-PUB-060503-2; 1 more
- egfl7: (increased amount) egfl7<s981/s981> ZDB-PUB-150715-8; (increased amount) egfl7<bns303/bns303> ZDB-PUB-190405-15; (increased amount) egfl7<bns303/+> ZDB-PUB-190405-15; 3 more
- atoh8: (anterior-posterior axis curved ventral) AB + MO1-atoh8 + MO5-tp53 ZDB-PUB-100614-28; (anterior-posterior axis curved ventral) AB + MO2-atoh8 + MO5-tp53 ZDB-PUB-100614-28; (decreased amount) atoh8<sa1465/sa1465> ZDB-PUB-170210-2
- kcnip1a: (anterior-posterior axis curved) AB + MO1-kcnip1a ZDB-PUB-140821-3
- nelfb: (semi-viable) nelfb<zf3621/zf3621> (AB) ZDB-PUB-220413-14; (viability) nelfb<zf3621/zf3621> (AB) ZDB-PUB-220413-14; (increased amount) nelfb<zf3621/zf3621> (AB) ZDB-PUB-220413-14; 1 more
- gata3 (GATA binding protein 3): (decreased amount) TU + MO1-gata3 ZDB-PUB-140722-10; (increased amount) TU + MO1-gata3 ZDB-PUB-140722-10
- nr5a2: (viability) nr5a2<ihb193/ihb193> ZDB-PUB-170624-12; (viability) nr5a2<ihb195/ihb195> ZDB-PUB-170624-12
- bcl2l1: (lacks all parts of type extension) WT + MO1-bcl2l1 ZDB-PUB-120430-11
- mmp14a: (decreased amount) mmp14a<zf2194/zf2194> (AB) ZDB-PUB-180510-9; (decreased length) WT + MO4-mmp14a ZDB-PUB-080422-11; (anterior-posterior axis deformed) WT + MO4-mmp14a ZDB-PUB-130125-14
- sll: (lethal (sensu genetics)) sll<tu43/tu43> ZDB-PUB-060503-2; (viability) sll<tu43/tu43> ZDB-PUB-970210-32
- pth2: (social behavior disrupted) pth2<sa23129/sa23129> ZDB-PUB-220305-8; (swimming behavior decreased process quality) pth2<sa23129/sa23129> ZDB-PUB-220305-8
- hba: (shape) hba<m194> (AB) ZDB-PUB-060503-2; (curved ventral) hba<m194> (AB) ZDB-PUB-990105-3
- get3: (decreased amount) WT + MO1-get3 ZDB-PUB-160610-10; (decreased life span) get3<re02/re02> ZDB-PUB-190830-10; (decreased size) get3<re02/re02> ZDB-PUB-190830-10; 3 more
- psmd2 (proteasome 26S subunit ubiquitin receptor, non-ATPase 2): (curved ventral) psmd2<tju3/tju3> (TU) ZDB-PUB-190110-6
- katnal2: (decreased amount) katnal2<zf3701/zf3701> ZDB-PUB-220813-3; (shortened) katnal2<zf3701/zf3701> ZDB-PUB-220813-3
- sars1: (increased amount) y1Tg + MO1-sars1 ZDB-PUB-160629-1; (increased amount) y1Tg + MO1-sars1 ZDB-PUB-170214-321; (increased amount) y1Tg + MO1-sars1 ZDB-PUB-201223-7
- slp: (lethal (sensu genetics)) slp<tq235c/tq235c> ZDB-PUB-060503-2; (decreased mobility) slp<tq235c/tq235c> ZDB-PUB-970210-34; (viability) slp<tq235c/tq235c> ZDB-PUB-970210-34
- snord118a: (increased amount) snord118a<ue501/ue501> ZDB-PUB-200504-2; (increased amount) snord118a<ue501/ue501>; ue503Tg ZDB-PUB-200504-2; (mitochondrial small ribosomal subunit decreased amount) snord118a<ue501/ue501>; s843Tg ZDB-PUB-200504-2; 3 more
- ltk: (decreased amount) ltk<ya347/ya347> (AB) ZDB-PUB-171029-7; (lacks all parts of type iridophore) ltk<dtwc3/dtwc3> ZDB-PUB-180111-6; (has fewer parts of type melanocyte) ltk<te295/te295> ZDB-PUB-970108-4; 2 more
- golga2: (decreased mobility) AB + MO2-golga2 ZDB-PUB-160109-10; (decreased mobility) AB + MO1-golga2 ZDB-PUB-160109-10
- gnptg: (absent) gnptg<zm00105646Tg/zm00105646Tg> ZDB-PUB-160601-9; (decreased life span) gnptg<zm00105646Tg/+> ZDB-PUB-160601-9; (decreased life span) gnptg<zm00105646Tg/zm00105646Tg> ZDB-PUB-160601-9; 1 more
- plcb2 (phospholipase C, beta 2): (decreased amount) AB/TL + MO1-plcb2 ZDB-PUB-200830-4
- bob: (lethal (sensu genetics)) bob<tu255a/tu255a> ZDB-PUB-060503-2; (dead) bob<tu255a/tu255a> ZDB-PUB-970210-21
- exoc7: (decreased life span) exoc7<mh111/mh111> ZDB-PUB-200229-4; (dead) exoc7<mh111/mh111> ZDB-PUB-200229-4
- cntn2: (absent) cntn2<zou22/zou22> ZDB-PUB-180520-6; (absent) cntn2<zou20/zou20> ZDB-PUB-180520-6
- map4l: (increased curvature) AB/TU + MO1-map4l ZDB-PUB-151022-2; (wholly ventralized) AB/TU + MO1-map4l ZDB-PUB-151022-2; (viability) AB/TU + MO1-map4l ZDB-PUB-151022-2
- spi: (shape) spi<ty7a/ty7a> ZDB-PUB-060503-2; (lethal (sensu genetics)) spi<tf41a/tf41a> ZDB-PUB-060503-2; (shape) spi<tf41a/tf41a> ZDB-PUB-060503-2; 67 more
- ada2b (adenosine deaminase 2b): (increased amount) ump5Tg/ump5Tg + CRISPR1-ada2b + CRISPR2-ada2b ZDB-PUB-240523-11; (decreased amount) ump5Tg/ump5Tg + CRISPR1-ada2b + CRISPR2-ada2b ZDB-PUB-240523-11
- shox2: (absent) shox2<nj3/nj3> ZDB-PUB-230104-4; (decreased amount) shox2<nj3/+> ZDB-PUB-230104-4
- unm_tj254: (decreased mobility) unm_tj254<tj254/tj254> ZDB-PUB-970210-34
- tod: (viability) tod<tz262a/tz262a> ZDB-PUB-970210-32; (lethal (sensu genetics)) tod<tz262a/tz262a> ZDB-PUB-060503-2
- ncaldb: (absent) ml2Tg + MO1-ncaldb ZDB-PUB-170131-8
- plod2 (procollagen-lysine, 2-oxoglutarate 5-dioxygenase 2): (decreased length) plod2<sa1768/sa1768> ZDB-PUB-160820-2; (decreased length) plod2<sa1768/sa1768> ZDB-PUB-180808-7; (decreased length) plod2<sa1768/sa1768> ZDB-PUB-170909-4
- med14: (lethal (sensu genetics)) med14<m673/m673> (AB) ZDB-PUB-060503-2; (lethal (sensu genetics)) med14<m628/m628> (AB) ZDB-PUB-060503-2
- ppp4ca: (wholly dorsalized) WT + MO4-ppp4ca ZDB-PUB-120522-11; (wholly dorsalized) WT + MO3-ppp4ca + MO5-tp53 ZDB-PUB-120522-11; (wholly dorsalized) WT + MO4-ppp4ca + MO5-tp53 ZDB-PUB-120522-11; 3 more
- mer: (wholly ventralized) mer<dto22> (TU) ZDB-PUB-060503-2
- il7r: (decreased length) il7r<nku2/nku2> ZDB-PUB-180223-24; (decreased amount) il7r<nku2/nku2> ZDB-PUB-180223-24; (decreased amount) WT + MO2-il7r ZDB-PUB-170419-10
- tp53: (neoplastic) tp53<zdf1/+> ZDB-PUB-140410-16; (increased amount) WT + MO4-tp53 ZDB-PUB-190427-6; (posterior region decreased amount) TU + MO4-tp53 ZDB-PUB-170401-10; 28 more
- has3: (morphology) AB + MO2-has3 ZDB-PUB-170217-1; (morphology) AB + MO1-has3 ZDB-PUB-170217-1
- ambra1b: (dead) WT + MO1-ambra1b ZDB-PUB-130201-15; (dead) WT + MO2-ambra1b ZDB-PUB-130201-15; (refractivity) AB + MO1-ambra1b ZDB-PUB-140613-2; 4 more
- vwc2: (decreased amount) WT + MO1-vwc2 ZDB-PUB-170428-4; (absent) WT + MO2-vwc2 ZDB-PUB-170428-4
- acvr2ba: (decreased length) WT + MO1-acvr2ba ZDB-PUB-050701-3
- ky (kyphoscoliosis peptidase): (increased amount) ky<yo1/yo1> ZDB-PUB-180622-17
- gtpbp3: (increased amount) gtpbp3<zf2239/zf2239> (AB) ZDB-PUB-190328-4; (proton-transporting ATP synthase complex decreased efficiency) gtpbp3<zf2239/zf2239> (AB) ZDB-PUB-190328-4; (respiratory chain complex II (succinate dehydrogenase) decreased efficiency) gtpbp3<zf2239/zf2239> (AB) ZDB-PUB-190328-4; 7 more
- park7: (decreased weight) park7<ub2000/ub2000> ZDB-PUB-190621-5; (absent) park7<ub2000/ub2000> ZDB-PUB-190621-5
- cep131: (decreased length) WT + MO1-cep131 ZDB-PUB-090310-1; (curved ventral) WT + MO1-cep131 ZDB-PUB-090310-1
- foxl2a: (decreased amount) foxl2a<ihb172/ihb172> (AB) ZDB-PUB-221108-13
- scfd1: (decreased amount) scfd1<vcc44/vcc44> ZDB-PUB-231028-53; (viability) scfd1<vcc44/vcc44> ZDB-PUB-231028-53; (absent) scfd1<vcc43/vcc43> ZDB-PUB-231028-53; 13 more
- ap4s1: (decreased weight) ap4s1<zf3882/zf3882> (AB) ZDB-PUB-231002-178
- gnrh3: (increased amount) gnrh3<zf713/zf713> ZDB-PUB-160630-4; (increased amount) gnrh3<ihb605/ihb605> ZDB-PUB-191124-5; (decreased amount) gnrh3<ihb605/ihb605> ZDB-PUB-191124-5; 1 more
- ids: (decreased amount) ids<ia200/ia200>; pt6Tg ZDB-PUB-190223-15; (increased amount) pt6Tg + MO1-ids ZDB-PUB-190223-15; (decreased amount) ia10Tg; ia11Tg + MO1-ids ZDB-PUB-170324-4
- suv39h1a: (increased amount) AB + MO2-suv39h1a ZDB-PUB-160319-6
- cap2: (decreased length) RW + MO1-cap2 ZDB-PUB-121010-35; (decreased length) RW + MO2-cap2 ZDB-PUB-121010-35; (morphology) RW + MO2-cap2 ZDB-PUB-121010-35; 1 more
- f10: (decreased life span) f10<mi4003/mi4003> ZDB-PUB-170604-2; (dead) f10<mi4003/mi4003> ZDB-PUB-170604-2; (absent) f10<mi4003/mi4003> ZDB-PUB-170604-2
- itga2b (integrin subunit alpha 2b): (kinked) WT + MO4-itga2b ZDB-PUB-090828-16; (kinked) y7Tg + MO4-itga2b ZDB-PUB-090828-16
- axin1: (lethal (sensu genetics)) axin1<tm13/tm13> ZDB-PUB-060503-2; (lacks all parts of type eye) axin1<tm213/tm213> ZDB-PUB-190414-1; (lacks all parts of type telencephalon) axin1<tm213/tm213> ZDB-PUB-190414-1
- ift27: (curved ventral) WT + MO1-ift27 ZDB-PUB-140410-13
- esr2a: (circling) WT + MO1-esr2a ZDB-PUB-090319-13; (circling) WT + MO2-esr2a + MO4-tp53 ZDB-PUB-110110-11; (decreased size) WT + MO2-esr2a + MO4-tp53 ZDB-PUB-110110-11; 6 more
- rpa1: (viability) rpa1<hi2877bTg/hi2877bTg> ZDB-PUB-040708-1; (viability) rpa1<hi2618Tg/hi2618Tg> ZDB-PUB-040708-1
- si:ch211-212d10.1: (anterior-posterior axis curved) AB + MO1-si:ch211-212d10.1 ZDB-PUB-140821-3
- ran (RAN, member RAS oncogene family): (decreased length) ran<tju4/tju4> (TU) ZDB-PUB-190110-6; (curved ventral) ran<tju4/tju4> (TU) ZDB-PUB-190110-6
- hel: (edematous) hel<tg287/tg287> ZDB-PUB-970210-34; (viability) hel<tg287/tg287> ZDB-PUB-970210-34; (increased amount) hel<tg287/tg287> ZDB-PUB-191024-6; 2 more
- unm_t30374: (bent) unm_t30374<t30374> (TU) ZDB-PUB-060606-1
- ptger4a: (anterior-posterior axis decreased length) WT + MO2-ptger4a ZDB-PUB-060113-2
- prdm1a (PR domain containing 1a, with ZNF domain): (increased amount) prdm1a<m805/m805> ZDB-PUB-200621-6; (decreased amount) prdm1a<m805/m805> ZDB-PUB-200621-6; (viability) prdm1a<tp39/tp39> ZDB-PUB-970210-34; 11 more
- atat1: (curved) WT + MO1-atat1 ZDB-PUB-100929-8; (decreased length) WT + MO1-atat1 ZDB-PUB-100929-8
- blzf1: (anterior-posterior axis decreased length) WT + MO1-blzf1 ZDB-PUB-161110-16
- mlk: (lethal (sensu genetics)) mlk<tg2/tg2> ZDB-PUB-060503-2; (viability) mlk<te1a/te1a> ZDB-PUB-970210-16; (viability) mlk<tg2/tg2> ZDB-PUB-970210-32; 3 more
- cebpa: (increased amount) cebpa<rj31/+> ZDB-PUB-151030-9
- ahrrb: (increased amount) TL + MO1-ahrrb ZDB-PUB-140513-264
- tfpi2: (decreased pigmentation) AB + MO1-tfpi2 ZDB-PUB-130710-59; (decreased length) AB + MO1-tfpi2 ZDB-PUB-130710-59; (decreased pigmentation) AB + MO2-tfpi2 ZDB-PUB-130710-59
- keap1b: (increased amount) keap1b<it308/it308> (AB) ZDB-PUB-200823-10
- plcb3: (lethal (sensu genetics)) plcb3<tg203e/tg203e> ZDB-PUB-060503-2; (viability) plcb3<tg203e/tg203e> ZDB-PUB-970210-30; (viability) plcb3<th210/th210> ZDB-PUB-970210-30; 1 more
- dvl2: (anterior-posterior axis decreased length) dvl2<sdu15/sdu15> ZDB-PUB-180807-5; (decreased life span) dvl2<sdu15/sdu15> ZDB-PUB-180807-5; (decreased female fertility) dvl2<sdu15/sdu15> ZDB-PUB-180807-5
- jan: (shape) jan<m55> (HK) ZDB-PUB-060503-2
- esr1: (decreased amount) SPF 5-D + MO2-esr1 ZDB-PUB-181020-19
- nup62l: (ventral region increased thickness) AB + MO2-nup62l ZDB-PUB-150122-7; (wholly ventralized) AB + MO2-nup62l ZDB-PUB-150122-7; (increased amount) nup62l<zf3224/zf3224> (AB) ZDB-PUB-190908-1
- exoc2: (quality) exoc2<hi96Tg> ZDB-PUB-060503-2; (viability) WT + MO1-exoc2 ZDB-PUB-110509-1; (deformed) WT + MO1-exoc2 ZDB-PUB-110509-1
- pank2 (pantothenate kinase 2): (increased amount) pank2<ubx1/ubx1> ZDB-PUB-221115-30; (decreased amount) pank2<ubx1/ubx1> ZDB-PUB-221115-30; (anterior-posterior axis decreased length) AB + MO1-pank2 ZDB-PUB-151019-5; 2 more
- eif3ba: (lacks parts or has fewer parts of type pharyngeal arch) eif3ba<la024215Tg/la024215Tg> ZDB-PUB-130710-52; (dead) eif3ba<la024215Tg/la024215Tg> ZDB-PUB-130710-52
- si:dkey-26i13.8: (anterior-posterior axis curved) AB + MO1-si:dkey-26i13.8 ZDB-PUB-140821-3
- lats2: (neoplasm increased amount) lats2<mw87/mw87> ZDB-PUB-190828-3
- igfbp5a: (viability) igfbp5a<mi608/+> ZDB-PUB-180921-1; (viability) igfbp5a<mi607/mi607> ZDB-PUB-180921-1; (viability) igfbp5a<mi608/mi608> ZDB-PUB-180921-1
- tbcd: (degree of pigmentation) WT + MO1-tbcd ZDB-PUB-161105-25
- knl1: (decreased life span) knl1<ulb9/ulb9> ZDB-PUB-191108-31; (decreased length) knl1<ulb9/ulb9> ZDB-PUB-191108-31; (curved) knl1<ulb9/ulb9> ZDB-PUB-191108-31; 5 more
- apobec2b: (curved ventral) WT + MO1-apobec2b ZDB-PUB-140906-3
- pola1: (viability) pola1<hi1146Tg/hi1146Tg> ZDB-PUB-040708-1; (bent) pola1<hi1146Tg> ZDB-PUB-060503-2
- adgrg6: (decreased length) WT + MO2-adgrg6 ZDB-PUB-130610-60; (decreased length) WT + MO3-adgrg6 ZDB-PUB-130610-60
- spast: (decreased mobility) AB + MO3-spast ZDB-PUB-130816-26; (increased curvature) AB + MO3-spast ZDB-PUB-130816-26; (decreased size) spast<zf2203/zf2203> (TU) ZDB-PUB-180808-5; 3 more
- unm_te374a: (necrotic) unm_te374a<te374a> ZDB-PUB-060503-2
- arhgef7b: (decreased length) WT + MO6-arhgef7b ZDB-PUB-100427-4; (viability) arhgef7b<m292/m292> ZDB-PUB-120727-28; (increased amount) arhgef7b<f40a/f40a> ZDB-PUB-170206-16; 1 more
- cdh2: (viability) cdh2<tb8/tb8> ZDB-PUB-970210-12; (curved ventral) cdh2<m117/m117> (AB) ZDB-PUB-970210-22; (lethal (sensu genetics)) cdh2<tj250a/tj250a> ZDB-PUB-060503-2; 19 more
- lxn: (increased amount) WT + MO1-lxn ZDB-PUB-190323-4
- ppp1cab: (malformed) WT + TALEN1-ppp1cab ZDB-PUB-121004-17
- sic: (shape) sic<tm123b/tm123b> ZDB-PUB-970210-11; (shape) sic<ty71/ty71> ZDB-PUB-060503-2; (shape) sic<tm123b/tm123b> ZDB-PUB-060503-2; 5 more
- nid1a: (decreased length) nid1a<zju125/zju125> (TU) ZDB-PUB-190405-14; (decreased length) TU + MO2-nid1a ZDB-PUB-190405-14; (decreased length) nid1a<zju115/zju115> ZDB-PUB-171126-1; 4 more
- atp6v1f: (absent) atp6v1f<hi1988Tg/hi1988Tg> ZDB-PUB-210729-5; (decreased pigmentation) atp6v1f<hi1988Tg/hi1988Tg> ZDB-PUB-040708-1
- myf5: (lethal (sensu genetics)) myf5<hu2022/hu2022> ZDB-PUB-090123-2
- nop10: (dead) nop10<hi2578Tg/hi2578Tg> ZDB-PUB-110920-38
- tip: (lethal (sensu genetics)) tip<th203/th203> ZDB-PUB-060503-2
- smn1: (lethal (sensu genetics)) smn1<fh231/fh231> ZDB-PUB-090716-19; (decreased amount) smn1<ns13/+> ZDB-PUB-210728-17; (lethal (sensu genetics)) smn1<fh230/fh230> ZDB-PUB-090716-19; 16 more
- eps: (viability) eps<tt286c/tt286c> ZDB-PUB-970210-20; (circling) eps<tt286c/tt286c> ZDB-PUB-970210-20; (movement behavioral quality) eps<tt286c/tt286c> ZDB-PUB-970210-20
- slh: (lethal (sensu genetics)) slh<cz333/cz333> (WIK) ZDB-PUB-050913-4; (apoptotic) slh<cz333/cz333> (WIK) ZDB-PUB-050913-4
- mafbb (v-maf avian musculoaponeurotic fibrosarcoma oncogene homolog Bb): (semi-viable) mafbb<zf3556/+> (AB) ZDB-PUB-210407-42; (semi-viable) mafbb<zf3556/zf3556> (AB) ZDB-PUB-210407-42
- mylipa: (lethal (sensu genetics)) mir<tm79d/tm79d> ZDB-PUB-060503-2; (viability) mir<tm79d/tm79d> ZDB-PUB-970210-32
- fbn3 (fibrillin 3): (lethal (sensu genetics)) fbn3<gw1/gw1> (AB) ZDB-PUB-081001-6; (necrotic) AB + MO1-fbn2b ZDB-PUB-081001-6
- tfr1a: (viability) tfr1a<tp327/tp327> (TU) ZDB-PUB-041130-10; (viability) tfr1a<t20824/t20824> (TU) ZDB-PUB-041130-10
- nod1: (decreased amount) nod1<ihb52/ihb52> ZDB-PUB-200403-70; (viability) nod1<ihb52/ihb52> ZDB-PUB-170609-3; (decreased amount) nod1<ihb52/ihb52> (AB/TU) ZDB-PUB-180426-16; 2 more
- mustn1a: (anterior-posterior axis curved) AB + MO1-mustn1a ZDB-PUB-140821-3
- pou5f3: (increased amount) pou5f3<m793/m793> ZDB-PUB-171231-2; (progesterone decreased amount) pou5f3<m793/m793> ZDB-PUB-171231-2; (pregnenolone increased amount) pou5f3<m793/m793> ZDB-PUB-171231-2; 10 more
- tin: (viability) tin<tq266a/tq266a> ZDB-PUB-970210-32; (lethal (sensu genetics)) tin<tq266a/tq266a> ZDB-PUB-060503-2
- vps16: (semi-viable) vps16<wsu4/wsu4> (AB) ZDB-PUB-240713-22; (dead) vps16<wsu4/wsu4> (AB) ZDB-PUB-240713-22
- oxr1a (oxidation resistance 1a): (decreased weight) oxr1a<cq205/cq205> (AB) ZDB-PUB-201002-197; (decreased length) oxr1a<cq205/cq205> (AB) ZDB-PUB-201002-197; (decreased amount) oxr1a<cq205/+> (AB) ZDB-PUB-201002-197; 3 more
- atoh7: (increased amount) atoh7<th241/th241> ZDB-PUB-150616-2; (viability) atoh7<th241/th241> ZDB-PUB-241121-9; (decreased length) atoh7<th241/th241> ZDB-PUB-241121-9
- ypel3: (N-hexacosanoylsphingosine-1-phosphocholine increased amount) ypel3<b1310/b1310>; vu16Tg; vu234Tg ZDB-PUB-200617-20; (N-hexacosenoylsphingosine-1-phosphocholine increased amount) ypel3<b1310/b1310>; vu16Tg; vu234Tg ZDB-PUB-200617-20; (1,2-di[(4Z,7Z,10Z,13Z,16Z,19Z)-docosahexaenoyl]-sn-glycero-3-phosphate increased amount) ypel3<b1310/b1310>; vu16Tg; vu234Tg ZDB-PUB-200617-20; 4 more
- wnt11: (has fewer parts of type pharyngeal pouch) wnt11<fh224/fh224> ZDB-PUB-130213-8
- snapc1b (small nuclear RNA activating complex, polypeptide 1b): (decreased amount) snapc1b<fh111/fh111> (AB) ZDB-PUB-160326-2
- dnmt3bb.1: (decreased amount) EKW + MO2-dnmt3bb.1 ZDB-PUB-160128-4
- ttll6 (tubulin tyrosine ligase-like family, member 6): (anterior-posterior axis curved ventral) AB/TU + MO2-ttll6 ZDB-PUB-110131-16
- nrap: (swimming behavior decreased process quality) AB + MO1-nrap ZDB-PUB-190416-20; (swimming behavior decreased process quality) AB + MO2-nrap ZDB-PUB-190416-20
- smc5: (semi-viable) smc5<rj51/rj51> ZDB-PUB-230112-1; (increased amount) smc5<rj51/rj51> ZDB-PUB-230112-1; (decreased length) smc5<rj51/rj51> ZDB-PUB-230112-1; 2 more
- cacnb4b: (dead) WIK + MO1-cacnb4b ZDB-PUB-080124-6; (malformed) WIK + MO1-cacnb4b ZDB-PUB-080124-6
- mtor (mechanistic target of rapamycin kinase): (cholesterol biosynthetic process decreased occurrence) mtor<xu015Gt/xu015Gt> ZDB-PUB-151106-4; (decreased behavioural activity) mtor<xu015Gt/xu015Gt> ZDB-PUB-110719-26; (decreased size) mtor<xu015Gt/xu015Gt> ZDB-PUB-110719-26; 4 more
- otx2b: (decreased amount) otx2b<hu3625/hu3625> (AB) ZDB-PUB-200422-89
- dll4: (increased amount) AB + MO1-dll4 ZDB-PUB-150127-13; (increased amount) WT + MO1-dll4 ZDB-PUB-190613-12
- mid1ip1b: (shortened) WT + MO1-mid1ip1b ZDB-PUB-180904-2
- smyd3: (decreased amount) smyd3<ihbsm3/ihbsm3> ZDB-PUB-221025-2
- mthfd1l: (decreased amount) WT + MO2-mthfd1l ZDB-PUB-210717-7; (5-methyltetrahydrofolic acid decreased amount) WT + MO2-mthfd1l ZDB-PUB-210717-7; (decreased amount) WT + MO1-mthfd1l ZDB-PUB-210717-7; 1 more
- jag1b (jagged canonical Notch ligand 1b): (dead) jag1b<b1105/b1105> ZDB-PUB-100504-15; (decreased length) AB + MO9-jag1b ZDB-PUB-230601-32; (decreased length) AB + MO3-jag1b ZDB-PUB-230601-32
- hesx1: (absent) hesx1<u910/u910> ZDB-PUB-190220-2
- urod: (lethal (sensu genetics)) urod<tp61/tp61> ZDB-PUB-060503-2
- lman2la (lectin, mannose binding 2 like a): (movement behavioral quality) lman2la<hi472Tg/hi472Tg> ZDB-PUB-040708-1
- zmiz2: (curved ventral) WT + MO1-zmiz2 + MO4-tp53 ZDB-PUB-150429-15; (increased curvature) WT + MO1-zmiz2 + MO4-tp53 ZDB-PUB-150429-15; (increased curvature) WT + MO2-zmiz2 ZDB-PUB-150429-15; 13 more
- myd88: (decreased amount) myd88<b1354/b1354> (AB/TU) ZDB-PUB-210123-5; (decreased amount) WT + MO2-myd88 ZDB-PUB-161206-6; (decreased life span) myd88<hu3568/hu3568> (AB) ZDB-PUB-130402-15
- unm_tj20a: (viability) unm_tj20a<tj20a/tj20a> ZDB-PUB-970210-19; (uncoordinated) unm_tj20a<tj20a/tj20a> ZDB-PUB-970210-19
- bloc1s2: (increased amount) bloc1s2<ioz8/ioz8> ZDB-PUB-161011-12; (decreased amount) bloc1s2<ioz8/ioz8> ZDB-PUB-161011-12
- woe: (viability) woe<tr221z/tr221z> ZDB-PUB-970210-36; (movement quality) woe<tr221z/tr221z> ZDB-PUB-970210-36
- znf536: (decreased size) znf536<ck109a/ck109a> ZDB-PUB-240209-9; (viability) znf536<ck109a/ck109a> ZDB-PUB-240209-9
- pou3f2b: (curved) WIK + MO1-pou3f2b ZDB-PUB-170323-19; (curved) WIK + MO3-pou3f2b ZDB-PUB-170323-19
- mxtx2: (lacks parts or has fewer parts of type presumptive endoderm) TU + MO1-mxtx2 ZDB-PUB-120326-3
- usp10: (decreased size) AB + MO1-usp10 ZDB-PUB-100105-30; (curved ventral) AB + MO1-usp10 ZDB-PUB-100105-30
- atp5mk (ATP synthase membrane subunit k): (decreased amount) nkhspGFF3AEt + MO1-atp5md + MO2-atp5md ZDB-PUB-171214-2; (increased amount) nkhspGFF3AEt + MO1-atp5md + MO2-atp5md ZDB-PUB-171214-2
- unm_tx224: (decreased length) unm_tx224<tx224/tx224> ZDB-PUB-970210-30; (decreased length) unm_tx224<tx224> ZDB-PUB-060503-2
- appl1: (edematous) WT + MO2-appl1 ZDB-PUB-080506-13; (bent) WT + MO1-appl1 ZDB-PUB-080506-13; (bent) WT + MO2-appl1 ZDB-PUB-080506-13; 2 more
- cyp26b1: (lethal (sensu genetics)) cyp26b1<ti230g/ti230g> ZDB-PUB-060503-2
- unm_tz272: (decreased mobility) unm_tz272<tz272/tz272> ZDB-PUB-970210-34; (viability) unm_tz272<tz272/tz272> ZDB-PUB-970210-34
- scarb1: (decreased female fertility) scarb1<ibl5/ibl5> (AB/TL) ZDB-PUB-230318-42; (viability) scarb1<ibl5/ibl5> (AB/TL) ZDB-PUB-230318-42; (decreased female fertility) scarb1<ibl4/ibl4> (AB/TL) ZDB-PUB-230318-42; 3 more
- b4galt7: (decreased amount) AB + MO1-b4galt7 ZDB-PUB-191223-18; (sulfated glycosaminoglycan decreased amount) AB + MO2-b4galt7 ZDB-PUB-191223-18; (decreased length) AB + MO1-b4galt7 ZDB-PUB-191223-18; 8 more
- vwa1: (decreased life span) WT + CRISPR5-vwa1 + CRISPR6-vwa1 ZDB-PUB-210210-6; (decreased life span) WT + MO2-vwa1 ZDB-PUB-210210-6; (decreased amount) TU + CRISPR4-vwa1 ZDB-PUB-230429-51; 1 more
- otpb: (decreased size) WT + MO2-otpb ZDB-PUB-061229-16
- ankrd6b: (decreased length) WT + MO1-ankrd6b + MO2-ankrd6b ZDB-PUB-061020-33
- unm_th269: (shape) unm_th269<th269> ZDB-PUB-060503-2
- cenpf: (decreased life span) AB/TL + MO2-cenpf ZDB-PUB-170214-231; (dead) AB/TL + MO2-cenpf ZDB-PUB-170214-231
- bbs12: (anterior-posterior axis decreased length) WT + MO1-bbs12 ZDB-PUB-131205-1
- peak1: (absent) peak1<zf2170/zf2170> ZDB-PUB-180607-5
- adgrg1: (decreased amount) adgrg1<hn10/hn10> (TU) ZDB-PUB-230514-35; (increased amount) adgrg1<hn10/hn10> (TU) ZDB-PUB-230514-35
- slc25a37 (solute carrier family 25 member 37): (decreased size) slc25a37<tg221/tg221> ZDB-PUB-060313-13; (decreased size) slc25a37<tm130d/tm130d> ZDB-PUB-060313-13; (decreased size) slc25a37<t23027/t23027> ZDB-PUB-060313-13; 2 more
- scn8aa: (movement behavioral quality) WT + MO1-scn8aa ZDB-PUB-050201-2; (dead) scn8aa<mi89/mi89> ZDB-PUB-100317-26; (dead) scn8aa<mi130/mi130> ZDB-PUB-100317-26; 1 more
- plod3: (decreased length) mgt<m635/m635> (AB) ZDB-PUB-970210-10; (decreased amount) plod3<vu222/vu222> ZDB-PUB-191102-11; (decreased length) plod3<tv205a/+>; plod3<vu222/+> ZDB-PUB-191102-11; 11 more
- tig: (shape) tig<ta23/ta23> ZDB-PUB-970210-11; (viability) tig<ta23/ta23> ZDB-PUB-970210-11; (shape) tig<ta23/ta23> ZDB-PUB-060503-2; 1 more
- myh9b: (decreased amount) myh9b<mke414/+> ZDB-PUB-241107-2; (decreased amount) myh9b<mke414/mke414> ZDB-PUB-241107-2; (viability) myh9b<mke414/mke414> ZDB-PUB-241107-2
- met: (curved ventral) AB + MO1-met ZDB-PUB-081203-18; (lacks parts or has fewer parts of type primitive pectoral fin abductor) met<pc36/pc36> ZDB-PUB-190427-4; (lacks parts or has fewer parts of type primitive pectoral fin abductor) met<umu7/umu7>; i135Tg ZDB-PUB-190711-9; 1 more
- pi4k2b: (lacks all parts of type pectoral fin) AB + MO1-pi4k2b ZDB-PUB-131218-4; (lacks parts or has fewer parts of type pectoral fin) AB + MO1-pi4k2b ZDB-PUB-131218-4; (anterior-posterior axis decreased length) AB + MO1-pi4k2b ZDB-PUB-131218-4
- apoob: (low-density lipoprotein cholesterol increased amount) TU + MO1-apoob ZDB-PUB-180330-2
- kdm2aa: (viability) kdm2aa<sa9360/sa9360> ZDB-PUB-170815-1; (decreased amount) kdm2aa<sa898/sa898> ZDB-PUB-170815-1; (decreased amount) kdm2aa<sa9360/sa9360> ZDB-PUB-170815-1; 6 more
- capn3a: (increased amount) capn3a<zju119/zju119> (AB) ZDB-PUB-190405-14; (increased amount) capn3a<zju122/zju122> ZDB-PUB-190405-14; (decreased amount) capn3a<zju122/zju122> ZDB-PUB-190405-14; 9 more
- ache: (viability) ache<tm206/tm206> ZDB-PUB-970210-34; (paralysed) ache<tf222a/tf222a> ZDB-PUB-040514-8; (movement behavioral quality) ache<tm205/tm205> ZDB-PUB-970210-34; 13 more
- unm_tc234c: (shape) unm_tc234c<tc234c> ZDB-PUB-060503-2
- map3k13: (decreased length) si:ch211-45c16.2<la232/la232> (AB) ZDB-PUB-220716-10
- dzip1: (cilium absent) dzip1<ts294e/ts294e> ZDB-PUB-091221-24; (cilium decreased amount) WT + MO1-dzip1 ZDB-PUB-091221-24; (shape) dzip1<tm79a/tm79a> ZDB-PUB-060503-2; 4 more
- mef2ca: (lethal (sensu genetics)) mef2ca<tn213/tn213> ZDB-PUB-060503-2; (viability) mef2ca<tn213/tn213> ZDB-PUB-970210-30

Phenotype: whole organism
Anatomical structure that is an individual member of Danio rerio.
Identifier: ZFA:0001094
Synonyms: multi-cellular organism
Parent terms: is a anatomical structure
Child terms with annotated genes: male organism (192); female organism (191); compound organ (5034); embryonic structure (906); organism subdivision (4720); anatomical system (6111); portion of organism substance (709); cell (3146)
